# T cell differentiation

Organism: Macaca mulatta
Source: Gene Ontology annotations
Aspect: biological process
Evidence codes: IBA biological aspect of ancestor; IEA electronic annotation; ISS sequence or structural similarity

The process in which a precursor cell type acquires characteristics of a more mature T-cell. A T cell is a type of lymphocyte whose definin characteristic is the expression of a T cell receptor complex.

Genes annotated directly (4):
- CD4 (CD4 molecule): involved in, IEA; ISS PMID:1533274
- LEP (leptin): involved in, IEA; ISS
- LCK (LCK proto-oncogene, Src family tyrosine kinase): involved in, IEA; IBA
- LEPR (leptin receptor): involved in, IEA; ISS

Genes annotated directly: involved in, IEA (15):
CHD7, DLL4, IKZF3, JAG2, KAT7, KIT, LFNG, LMBR1L, NHEJ1, NXPE3, PRR7, PTPRC, RHOH, SOX4, TRAF3IP2

Further genes annotated to more specific terms (66):
- A0A1D5QFT2
- ADAM17 (ADAM metallopeptidase domain 17)
- AIRE (autoimmune regulator)
- ANXA1 (annexin A1)
- ASCL2 (achaete-scute family bHLH transcription factor 2)
- ATF2 (activating transcription factor 2)
- BATF (basic leucine zipper ATF-like transcription factor)
- BTNL8 (butyrophilin like 8)
- CCR7 (C-C motif chemokine receptor 7)
- CD28 (CD28 molecule)
- CD3D (CD3 delta subunit of T-cell receptor complex)
- CD3E (CD3 epsilon subunit of T-cell receptor complex)
- CD3G (CD3 gamma subunit of T-cell receptor complex)
- CD8A (CD8 subunit alpha)
- ENTPD7 (ectonucleoside triphosphate diphosphohydrolase 7)
- EOMES (eomesodermin)
- FADD (Fas associated via death domain)
- FOXN1 (forkhead box N1)
- FOXP3 (forkhead box P3)
- GATA3 (GATA binding protein 3)
- GLI3 (GLI family zinc finger 3)
- GPR183 (G protein-coupled receptor 183)
- ICOS (inducible T cell costimulator)
- ICOSLG (inducible T cell costimulator ligand)
- IL10 (interleukin 10)
- IL12B (interleukin 12B)
- IL21 (interleukin 21)
- IL6 (interleukin 6)
- IRF4 (interferon regulatory factor 4)
- ITK (IL2 inducible T cell kinase)
- KLRC1 (killer cell lectin like receptor C1)
- KMT2A (lysine methyltransferase 2A)
- LOC106996466
- MEN1 (menin 1)
- MR1 (major histocompatibility complex, class I-related)
- MTOR (mechanistic target of rapamycin kinase)
- MYB (MYB proto-oncogene, transcription factor)
- PDP2 (pyruvate dehydrogenase phosphatase catalytic subunit 2)
- PIK3R1 (phosphoinositide-3-kinase regulatory subunit 1)
- PTCRA (pre T cell antigen receptor alpha)
- RABL3 (RAB, member of RAS oncogene family like 3)
- RAG1 (recombination activating 1)
- RHOA (ras homolog family member A)
- RIPK3 (receptor interacting serine/threonine kinase 3)
- RORA (RAR related orphan receptor A)
- RSAD2 (radical S-adenosyl methionine domain containing 2)
- SEMA4A (semaphorin 4A)
- SHH (sonic hedgehog signaling molecule)
- SLAMF6 (SLAM family member 6)
- SOX13 (SRY-box transcription factor 13)
- SPI1 (Spi-1 proto-oncogene)
- SPN (sialophorin)
- STAT4 (signal transducer and activator of transcription 4)
- TBK1 (TANK binding kinase 1)
- TBX21 (T-box transcription factor 21)
- TGFB1 (transforming growth factor beta 1)
- THEMIS (thymocyte selection associated)
- TMEM98 (transmembrane protein 98)
- TNFSF8 (TNF superfamily member 8)
- TOX (thymocyte selection associated high mobility group box)
- USP44 (ubiquitin specific peptidase 44)
- ZAP70 (zeta chain of T cell receptor associated protein kinase 70)
- ZBTB46 (zinc finger and BTB domain containing 46)
- ZBTB7B (zinc finger and BTB domain containing 7B)
- ZFP36L1 (ZFP36 ring finger protein like 1)
- ZFP36L2 (ZFP36 ring finger protein like 2)

Identifier: GO:0030217
Synonyms: T lymphocyte differentiation; T-cell differentiation; T-lymphocyte differentiation
Parent terms: is a lymphocyte differentiation; is a T cell activation
Child terms with annotated genes: T cell differentiation involved in immune response (19); T cell lineage commitment (11); pro-T cell differentiation (1); T cell differentiation in thymus (17); extrathymic T cell differentiation (3); gamma-delta T cell differentiation (3); T cell selection (23); cytotoxic T cell differentiation (1); regulatory T cell differentiation (6); alpha-beta T cell differentiation (37); exhausted T cell differentiation (7)
